Organism: Homo sapiens
Source: Harmonizome dataset Pathway Commons Protein-Protein Interactions
Set type: interacting protein
Association: protein-protein associations from low-throughput or high-throughput protein-protein interaction data
Measurement: association by data aggregation

Genes (1098):
AAK1, AARS1, ABCF1, ACACA, ACLY, ACOT13, ACOT8, ACOT9, ACOX1, ACTBL2, ACTL6A, ACTN4, ACTR3, ADSL, AFDN, AGBL1, AGRN, AHNAK, AIFM1, AIMP1, AIMP2, AKAP1, AKAP7, AKAP8, AKR1C1,
ALB, ALDH1B1, ALDH3A2, ALDOA, ALYREF, ANP32B, ANXA1, ANXA2, AP2A1, AP2A2, AP2B1, AP2M1, API5, APOB, APOBEC3C, APP, ARF6, ARG1, ARHGEF1, ARL2, ARPC3, ARPC4, ARRB1, ARRB2, ASPH,
ATAD3A, ATP5F1A, ATP5F1B, ATP5F1C, ATP5F1D, ATP5MF, ATP5PB, ATP5PD, ATP5PO, ATP6V1B2, AUH, AURKA, AURKB, AZI2, BAG2, BAG6, BCAP31, BCAS2, BCLAF1, BMP2K, BMS1, BROX, BUD23, BUD31, BYSL,
BZW2, C19orf53, C1QBP, CACYBP, CAD, CALCOCO2, CALML3, CAMK2D, CAMK2G, CAMKK2, CAND1, CAP1, CAPRIN1, CAPZA1, CAPZB, CAT, CAVIN1, CAVIN3, CBX3, CCAR1, CCDC86, CCDC88C, CCNT1, CCT2, CCT3,
CCT4, CCT5, CCT6A, CCT7, CCT8, CD2BP2, CDC42, CDC5L, CDK12, CDK2AP1, CDK3, CELF1, CELF2, CEP250, CFL1, CHCHD1, CHD3, CHERP, CHLSN, CHTF18, CIRBP, CKAP4, CKAP5, CKB, CLIC2,
CLIC5, CLK1, CLNS1A, CLTB, CLTC, CMSS1, CNN2, CNOT1, CNP, COL17A1, COL8A1, COLGALT1, COMT, COPA, COPB1, COPB2, COPE, COPRS, CORO1B, CORO1C, CPNE1, CPSF1, CPSF2, CPSF6, CPSF7,
CPT1A, CRYBG1, CSDE1, CSE1L, CSNK2A1, CSNK2B, CSTF1, CSTF2, CSTF3, CTCF, CTNND1, CUL3, DAB2, DAP3, DARS1, DARS2, DAZAP1, DBR1, DCD, DCP1A, DCP1B, DDOST, DDR1, DDRGK1, DDX1,
DDX17, DDX18, DDX21, DDX23, DDX24, DDX27, DDX28, DDX3X, DDX46, DDX47, DDX5, DDX50, DDX54, DDX56, DDX6, DGCR8, DHCR24, DHX15, DHX16, DHX30, DHX38, DHX9, DIAPH1, DIMT1, DIS3,
DKC1, DLAT, DLD, DLST, DNAJB1, DNAJC10, DNAJC13, DNAJC9, DPY30, DRG1, DSC1, DSG1, DSP, DST, DYNC1H1, DYNC1I2, DYNC1LI1, DYNC1LI2, DYNLL1, ECPAS, EDC3, EEA1, EEF1B2, EEF1D, EEF1E1,
EEF1G, EEF2, EFTUD2, EGFR, EHHADH, EIF2S1, EIF2S2, EIF2S3, EIF3A, EIF3B, EIF3C, EIF3D, EIF3E, EIF3F, EIF3G, EIF3H, EIF3I, EIF3K, EIF3L, EIF3M, EIF4A1, EIF4B, EIF4E2, EIF4G1, EIF4H,
EIF5, EIF5B, ELAVL1, EMG1, ENO1, EPB41, EPB41L1, EPN1, EPPK1, EPRS1, EPS15, EPS15L1, ERH, ERLIN2, ESF1, ESYT1, ESYT2, EWSR1, EXOSC10, EXOSC4, EXOSC5, EXOSC6, FABP4, FAM120A, FAR1,
FARSB, FASTKD2, FAU, FBL, FDFT1, FEN1, FER, FERMT3, FGFBP1, FIP1L1, FLG2, FLNA, FLNB, FLOT1, FLOT2, FMR1, FN1, FRG1, FSCN1, FUBP1, FUBP3, FUS, FXR1, G3BP1, G3BP2,
G6PD, GAK, GALE, GANAB, GAPDH, GAR1, GART, GCN1, GDI2, GEMIN5, GLRX3, GLUD1, GMPS, GNAI3, GNL2, GNL3, GOLGA2, GOLGB1, GPATCH4, GPHN, GPKOW, GPRC5A, GRWD1, GSK3A, GSK3B,
GSTK1, GSTO1, GTF2I, GTF3C1, GTF3C2, GTF3C4, GTF3C5, GTPBP10, GTPBP4, GVINP1, H1-1, H1-10, H1-2, H1-3, H1-4, H1-5, H2AC1, H2AZ2, H2BC11, H2BC12L, H4C6, HACD3, HADHA, HADHB, HARS2,
HDAC1, HDAC6, HDLBP, HEBP1, HEXIM1, HMGA1, HMGB1, HMGB2, HNF4A, HNRNPA0, HNRNPA1, HNRNPA2B1, HNRNPA3, HNRNPAB, HNRNPC, HNRNPD, HNRNPDL, HNRNPF, HNRNPH1, HNRNPH2, HNRNPH3, HNRNPK, HNRNPL, HNRNPM, HNRNPR,
HNRNPU, HNRNPUL1, HNRNPUL2, HP1BP3, HPSE, HRNR, HSD17B4, HSP90AA1, HSP90AB1, HSPA1B, HSPA5, HSPA8, HSPA9, HSPG2, HTATSF1, IARS1, IDI1, IDS, IFI16, IGF2BP2, IGF2BP3, IGF2R, IKBKE, ILF2, ILF3,
ILK, IMP3, IMPDH2, IPO4, IPO5, IPO7, IQGAP1, ITGA4, ITGA5, ITGAV, ITGB1, ITGB4, JUP, KANK2, KARS1, KCTD12, KDM5B, KHDRBS1, KHSRP, KIDINS220, KLB, KPNA2, KPNB1, KRT1, KRT10,
KRT13, KRT14, KRT15, KRT16, KRT17, KRT18, KRT19, KRT2, KRT31, KRT33B, KRT34, KRT5, KRT6A, KRT6B, KRT7, KRT73, KRT77, KRT8, KRT80, KRT81, KRT85, KRT9, KTN1, LAD1, LAMA5,
LARP1, LARP4, LARS1, LASP1, LCP1, LDHA, LDHB, LGALS1, LGALS3BP, LGALS7B, LIG3, LIN7C, LMNA, LRBA, LRPPRC, LRRC15, LRRC59, LSG1, LSM1, LSM12, LSM2, LSM3, LSM4, LSM6, LSM7,
LYAR, MACF1, MAGT1, MAP3K11, MAP4, MAPK12, MAPK14, MAPK8, MAPRE1, MARCKS, MARK1, MARK2, MARK3, MARK4, MARS1, MATR3, MAX, MCM2, MCM3, MCM4, MCM5, MCM6, MDH2, MDN1, ME2,
MED1, MELK, MEPCE, MET, METTL18, MGME1, MGMT, MICU1, MICU2, MOGS, MPG, MPHOSPH10, MPP1, MRE11, MRM1, MRM3, MRPL11, MRPL12, MRPL13, MRPL15, MRPL18, MRPL40, MRPL41, MRPL48, MRPL9,
MRPS11, MRPS12, MRPS14, MRPS15, MRPS16, MRPS17, MRPS18B, MRPS18C, MRPS2, MRPS23, MRPS26, MRPS27, MRPS28, MRPS31, MRPS34, MRPS35, MRPS6, MRPS7, MRPS9, MRTO4, MSH2, MSN, MTDH, MTFMT, MTHFD1,
MTREX, MVP, MYBBP1A, MYH10, MYH2, MYH4, MYH9, MYL12B, MYL4, MYL6, N4BP2L2, NAA15, NAA38, NACA, NAP1L1, NAPA, NAPG, NARS1, NARS2, NAT10, NCAPD3, NCBP1, NDUFA2, NDUFA5, NDUFA9,
NDUFS3, NDUFV2, NECAP2, NEDD8, NELFB, NELFE, NHP2, NIP7, NIPSNAP1, NOA1, NOC2L, NOC3L, NOC4L, NOLC1, NOM1, NONO, NOP14, NOP16, NOP2, NOP53, NOP56, NOP58, NOP9, NPM1, NQO2,
NSUN2, NUCLEOLIN, NUDT21, NUMA1, NUP155, NUP205, NUP210, NUSAP1, OLA1, PA2G4, PABPC1, PABPC4, PABPN1, PAFAH1B2, PAICS, PARP1, PATL1, PCBP1, PCBP2, PCNA, PDAP1, PDCD10, PDCD5, PDHB, PDIA6,
PDLIM5, PDPK1, PELP1, PES1, PFDN1, PFDN4, PFDN5, PFDN6, PFKL, PFKP, PGAM2, PGAM5, PGK1, PHB1, PHF5A, PHGDH, PI4KA, PICALM, PIM1, PKM, PKN1, PKN2, PKP3, PLCD3, PLEC,
PLK1, PLOD3, PLRG1, PNN, PNO1, PNPLA6, POLD1, POLD3, POLDIP3, POLR1A, POLR1C, POLR1G, POLR2A, POLR2B, POLR2C, POLR2D, POLR2E, POLR2H, POLR2I, POLR3C, POLRMT, POP1, PPID, PPIG, PPIH,
PPIL4, PPP1CA, PPP1R10, PPP2CA, PPP2R1A, PRDX1, PRDX3, PRDX6, PRKAA1, PRKAA2, PRKAB1, PRKAB2, PRKAG1, PRKAG2, PRKCA, PRKCB, PRKCD, PRKDC, PRMT1, PRMT5, PRP4K, PRPF19, PRPF3, PRPF31, PRPF6,
PRPF8, PRPS2, PRRC2C, PSMA2, PSMA5, PSMA6, PSMA7, PSMB1, PSMB2, PSMB3, PSMB5, PSMC1, PSMC2, PSMC3, PSMC4, PSMC5, PSMC6, PSMD1, PSMD11, PSMD12, PSMD13, PSMD2, PSMD3, PSMG1, PSMG2,
PSPC1, PTBP1, PTBP3, PTCD3, PTGES3, PTRH2, PUF60, PUM3, PUS1, PYCR3, QARS, QKI, RAB10, RAB11B, RAB35, RAB5C, RAB7A, RAC1, RACK1, RAD50, RAE1, RALY, RANBP2, RANGAP1, RAP1B,
RAP2B, RARS1, RARS2, RBBP4, RBBP7, RBM12, RBM14, RBM15, RBM17, RBM19, RBM26, RBM27, RBM3, RBM39, RBM42, RBMX, RCC1, RCC2, RECQL, RFC2, RFC4, RMP64, RNF40, RNH1, RNPS1,
RPA1, RPA2, RPF2, RPL10, RPL10A, RPL11, RPL12, RPL13, RPL13A, RPL14, RPL15, RPL17, RPL18, RPL18A, RPL19, RPL21, RPL22, RPL22L1, RPL23, RPL23A, RPL24, RPL26, RPL26L1, RPL27, RPL27A,
RPL28, RPL29, RPL3, RPL30, RPL31, RPL32, RPL35, RPL36, RPL36A, RPL38, RPL4, RPL5, RPL6, RPL7, RPL7A, RPL8, RPLP0, RPLP1, RPLP2, RPN1, RPN2, RPP38, RPS10, RPS11, RPS12,
RPS13, RPS14, RPS15, RPS15A, RPS16, RPS17, RPS18, RPS19, RPS2, RPS20, RPS23, RPS24, RPS25, RPS26, RPS27, RPS28, RPS29, RPS3, RPS3A, RPS4X, RPS5, RPS6, RPS6KA1, RPS6KA3, RPS6KA4,
RPS6KA6, RPS7, RPS8, RPS9, RPSA, RRBP1, RRP12, RRP15, RRP8, RRS1, RSL1D1, RSU1, RTCA, RTCB, RTRAF, RUVBL1, RUVBL2, S100A10, SACK1H, SAFB2, SAR1A, SART1, SART3, SCRIB, SDAD1,
SEC22B, SEC23B, SEC24C, SEC61B, SELENBP1, SEPTIN2, SEPTIN7, SEPTIN9, SERBP1, SERPINB12, SET, SF1, SF3A1, SF3A2, SF3A3, SF3B1, SF3B2, SF3B3, SF3B4, SF3B5, SFPQ, SGPL1, SHMT2, SIK2, SIK3,
SIPA1, SLC1A3, SLC25A1, SLC25A3, SLC27A2, SLC3A2, SLIRP, SLTM, SMAP2, SMARCA4, SMARCC1, SMC2, SMC4, SMCHD1, SNAP23, SND1, SNRNP200, SNRNP27, SNRNP40, SNRNP70, SNRPA, SNRPA1, SNRPB, SNRPB2, SNRPC,
SNRPD1, SNRPD2, SNRPD3, SNRPE, SNRPF, SNU13, SOX15, SOX2, SPATS2L, SPR, SPTAN1, SPTBN1, SQSTM1, SRBD1, SREK1, SRI, SRP14, SRP9, SRPRA, SRPRB, SRRM2, SRSF1, SRSF11, SRSF2, SRSF3,
SRSF4, SRSF5, SRSF6, SRSF7, SRSF9, SSB, SSBP1, SSR4, ST13, STIP1, STK10, STK3, STK33, STK4, STOM, STON2, STRAP, STX4, STXBP3, SUB1, SUMO1, SUPT5H, SURF4, SYK, SYNCRIP,
SYNE1, TAF1, TAF15, TANK, TARDBP, TARS1, TARS2, TBK1, TCP1, TDRD5, TECR, TFAM, TFB2M, TFRC, TGFBR1, TGM2, THBS1, THOC2, THRAP3, TIAL1, TJP1, TK1, TKT, TLN1, TMEM109,
TMEM214, TMPO, TNIK, TNK1, TNK2, TNPO1, TOP1, TOX4, TP53, TP53BP1, TPM3, TPR, TRAP1, TRIM25, TRIM28, TRIM29, TRMT10C, TRMT112, TRMT6, TRMT61A, TSLIG3B, TSR1, TSR2, TTC9C, TTLL12,
TTN, TUBA1B, TUBA1C, TUBA4A, TUBB, TUBB3, TUBB4B, TUBB6, TUBGCP2, TUFM, TUT1, TXNDC5, TXNL4A, U2AF1, U2AF2, U2SURP, UBA52, UBC, UBE2L3, UBE2M, UBE2N, UFL1, ULK3, UPF1, USP10,
USP15, USP39, USP4, USP7, UTP14A, UTP23, UTP3, UTRN, VAPA, VASP, VBP1, VCL, VCP, VPS26A, VPS28, VPS35, VSIG8, WBP4, WRAP53, XPO1, XRCC5, XRCC6, XRN2, YARS2, YBX1,
YBX3, YES1, YTHDF2, YTHDF3, YWHAB, YWHAE, YWHAG, YWHAH, YWHAQ, YWHAZ, ZC3H11A, ZC3H15, ZC3H4, ZC3HAV1, ZCCHC3, ZCCHC8, ZFP91, ZFR, ZNF326, ZNF787, ZRANB2, ZW10, ZYX

Gene list: PRPF4
pre-mRNA processing factor 4. The protein encoded by this gene is part of a heteromeric complex that binds U4, U5, and U6 small nuclear RNAs and is involved in pre-mRNA splicing. The encoded protein also is a mitotic checkpoint protein and a regulator of chemoresistance in human ovarian cancer. Two transcript variants encoding different isoforms have been found for this gene. [provided by RefSeq, Oct 2011] (NCBI Entrez Gene Database, 9128)
Link: http://www.ncbi.nlm.nih.gov/gene/9128
